Curated Gene Ontology annotations of one organism
Evidence codes: ISS sequence or structural similarity

membrane (cellular component, GO:0016020)
- rho (Rhodopsin): located in, ISS

photoreceptor disc membrane (cellular component, GO:0097381)
- rho: located in, ISS

plasma membrane (cellular component, GO:0005886)
- rho: located in, ISS

11-cis retinal binding (molecular function, GO:0005502)
- rho: enables, ISS

G protein-coupled photoreceptor activity (molecular function, GO:0008020)
- rho: enables, ISS

G protein-coupled opsin signaling pathway (biological process, GO:0016056)
- rho: involved in, ISS

absorption of visible light (biological process, GO:0016038)
- rho: involved in, ISS

transducin-mediated opsin signaling pathway (biological process, GO:0141190)
- rho: involved in, ISS

Organism: Sargocentron xantherythrum
